# goblet cell of epithelium of lobar bronchus, main bronchus

Organism: Homo sapiens
Source: Human Reference Atlas ASCT+B tables
Organ: main bronchus

Gene markers (10):
MUC5AC, ELF3, TSPAN1, SPDEF, TFF2, FXYD3, EPCAM, CDH1, MUC5B, AGR2

Protein markers (5):
AGR2 CDH1 MUC5AC PCDH7 SLC4A11

Located in: epithelium of main bronchus
